Hermansky-Pudlak syndrome
Homo sapiens, Enrichr library Rare Diseases GeneRIF ARCHS4 Predictions

Set type: genes associated with a disease
Resource: https://www.ncbi.nlm.nih.gov/gene/about-generif

Genes (200):
CLCN7, ANXA5, TRPV2, CD14, CTSA, HS1BP3, NCKAP1L, CD63, NAPA, SOX10, VSIG4, LAMP1, CCR1, BRI3, CTSZ, CEBPB, BLVRB, NFKBIE, DRAM1, TRPM1, WDR81, ITGAX, TBXAS1, GSTO1, LHFPL2,
CTSL, SLC8B1, MAP2K3, LIPA, GNS, OAZ1, HEXA, PSTPIP2, AMDHD2, FERMT3, ITGAM, PILRA, PLAUR, METRNL, CARD19, CYB561A3, CCR5, RNH1, VAT1, MPP1, SERPINB8, LACTB, DOK1, CTSD, PSAP,
LGMN, C1QA, CD44, C1QC, IL10RB, IRF5, NT5DC3, CMKLR1, NPL, RAB20, EMP3, DPP7, TEKTIP1, ABCD1, ARPC4, TANGO2, AP5Z1, GSTP1, RHOG, SDCBP, FMN1, FTL, GBA1, MFSD12, TDRD12,
CYP27A1, RAB7B, NRROS, RAB7A, CD68, TPCN2, CD163, ATP6V0E1, TSPO, MFSD1, TSPAN4, GLA, STXBP2, SIGLEC9, HMG20B, KIAA0930, DCT, TYROBP, MSC, NAGLU, CCRL2, SLC43A2, HPS1, TALDO1, OCA2,
PLA2G7, GM2A, ACP5, CTSB, ST3GAL4, SLC45A2, GPNMB, OSTM1, SLAMF8, SLC16A6, LAMTOR1, GGTA1P, FCER1G, MITF, SLC37A2, GPX1, TNFRSF14, LILRB4, TYR, AP5B1, ADAP2, CYBA, SIRPA, CHST11, AVPI1,
SLC24A5, S100A11, TREM2, TYRP1, BCAP31, PHACTR1, SPI1, MAN2B1, KCNAB2, UAP1L1, NAGK, SLC43A3, OSGIN1, FTH1, TFAP2A, ATP6V1B2, TBC1D7, TOM1, LAPTM5, GRN, P2RX7, SLC15A3, TMBIM1, TPP1, C3AR1,
BACE2, RAB32, NPC2, DAB2, FPR3, PMEL, NINJ1, GPR84, CSF1R, IFI30, LRPAP1, STAB1, PIR, FAM167B, PRKCD, NQO1, LGALS9, HMOX1, HM13, CREG1, PLOD3, CDK2, P2RX4, ZFYVE26, IFNGR2,
EXOC3, EMILIN2, GPR143, OSCAR, GLMP, ATP6V0D1, GPR137B, CAPG, PLEKHO2, ASAH1, ABCB5, MGAT1, TMEM127, LY96, SPHK1, MYO9B, MCOLN1, CABLES1, CD84, HEXB, FCGRT, ARPC1B, SQOR, AMPD3, MLANA
